# regulation of neuron migration

Organism: Homo sapiens
Source: Harmonizome dataset GO Biological Process Annotations 2023
Set type: biological process
Association: gene-biological process associations from curated gene annotations
Measurement: association by literature curation

Any process that modulates the frequency, rate or extent of neuron migration. (Gene Ontology, GO_2001222)

Genes (30):
- ADGRG1 (adhesion G protein-coupled receptor G1)
- ARHGEF2 (Rho/Rac guanine nucleotide exchange factor 2)
- CAMK2A (calcium/calmodulin dependent protein kinase II alpha)
- CAMK2B (calcium/calmodulin dependent protein kinase II beta)
- COL3A1 (collagen type III alpha 1 chain)
- CTNNA2 (catenin alpha 2)
- CX3CL1 (C-X3-C motif chemokine ligand 1)
- DAB2IP (DAB2 interacting protein)
- IGSF10 (immunoglobulin superfamily member 10)
- KIF20B (kinesin family member 20B)
- KIF26A (kinesin family member 26A)
- MDK (midkine)
- NEXMIF (neurite extension and migration factor)
- NIPBL (NIPBL cohesin loading factor)
- NSMF (NMDA receptor synaptonuclear signaling and neuronal migration factor)
- NTNG1 (netrin G1)
- NTNG2 (netrin G2)
- PHACTR1 (phosphatase and actin regulator 1)
- PLAA (phospholipase A2 activating protein)
- PLXNB2 (plexin B2)
- RAPGEF2 (Rap guanine nucleotide exchange factor 2)
- RELN (reelin)
- SEMA3A (semaphorin 3A)
- SEMA6A (semaphorin 6A)
- SHTN1 (shootin 1)
- SRGAP2C (SLIT-ROBO Rho GTPase activating protein 2C)
- SRGAP3 (SLIT-ROBO Rho GTPase activating protein 3)
- TNN (tenascin N)
- ULK4 (unc-51 like kinase 4)
- ZNF609 (zinc finger protein 609)

Link: http://amigo.geneontology.org/amigo/term/GO_2001222
